Gene list: TK1
Species: Homo sapiens
Database: Enrichr library BioPlex 2017
Set type: proteins that physically interact with the named protein or belong to its complex
Resource: http://bioplex.hms.harvard.edu/

Genes (10):
- ZNF202 (zinc finger protein 202)
- MAMDC2 (MAM domain containing 2)
- ZNF232 (zinc finger protein 232)
- CRIP1 (cysteine rich protein 1)
- AGRP (agouti related neuropeptide)
- EDA2R (ectodysplasin A2 receptor)
- NCS1 (neuronal calcium sensor 1)
- PLA2G10 (phospholipase A2 group X)
- PM20D2 (peptidase M20 domain containing 2)
- FZR1 (fizzy and cell division cycle 20 related 1)
